Organism: Xenopus laevis
Source: Alliance of Genome Resources disease annotations
Evidence codes: IEA electronic annotation

Associated genes (1):
- sco2.S (synthesis of cytochrome C oxidase 2 S homeolog): implicated via orthology, IEA based on SCO2 (Hsa)

Disease: mitochondrial complex IV deficiency nuclear type 2
A COX deficiency, infantile mitochondrial myopathy that has material basis in compound heterozygous mutation in the SCO2 gene on chromosome 22q13.
Identifier: DOID:0080357
Synonyms: CEMCOX1; fatal infantile cardioencephalomyopathy due to cytochrome c oxidase deficiency 1; fatal infantile cytochrome c oxidase deficiency with cardioencephalomyopathy; MC4DN2
Parent terms: is a COX deficiency, infantile mitochondrial myopathy; is a autosomal recessive disease
